Transcription factor: ZNF417 (zinc finger protein 417)
Species: Homo sapiens
Database: ChEA3 tissue library, urinary
Content: genes co-expressed with the factor in samples of this tissue

Co-expressed genes (300):
ZNF780B, ZNF790, GPATCH2L, ZNF573, ZNF587B, ZNF808, TAOK1, ZNF776, SMG1P1, RP11-1023L17.1, SMG1, ZNF529, ZNF460, ZNF586, RP11-252A24.2, ZNF736, ZNF75D, TIMM23B, MGA, ZNF81, ZNF546, ZNF611, MCM9, ZNF543, THADA,
POLR1HASP, MON2, ZNF605, SMG1P3, LIMD1, ZNF708, TULP4, ZNF254, ZNF451, ZNF551, ZNF154, ZNF264, RP11-705C15.2, LRRC37A2, ZBTB37, BMS1P1, PROX2, STXBP4, NHLRC2, PFN1P2, ALMS1, ZNF544, ZNF525, ZNF518A, RSKR,
ESR2, JRK, DIP2C-AS1, BIRC6, GDAP2, TAF1, ZNF772, ALG10B, RP11-33B1.1, ZFP30, CEP192, ZNF107, ZNF207, GTF2IP12, OMG, NF1, ZNF559-ZNF177, LRRC37A4P, IPO5P1, ZNF564, VDAC1P8, BMS1P2, TRMT44, ZNF224, CTB-20D2.1,
ZMYM2, INTS6, ZNF813, LRRC37A17P, ZNF761, KRT18P31, ZNF345, TMEM161B, LRRC37A3, LONP2, ZNF321P, ZNF587, ARL17B, PSMD10P1, ARHGAP11B, PUS7L, RICTOR, BPTF, SUGT1, SPDYE5, ZNF814, TAS2R30, FBXL4, ZNF507, ZNF28,
MCPH1, SMIM8, PGGT1B, CFAP44, ZNF780A, LRRC37B, MTERF1, NBPF12, CROCCP3, HELZ, RP11-474L11.5, ZNF235, LRRC37A16P, ZFP14, MLH3, ZNF621, PIAS2, ZNF484, NBPF1, STXBP5, REV3L, RBM12B, ZNF765, SMG1P2, ZSCAN23,
ZNF549, NPIPB4, ZNF160, ARID2, CPLANE1, EEF2K, TAS2R13, SPICE1, DIS3L2, DTWD1, ZNF283, USP34, SMG1P4, WASH5P, HERC2P9, ZBTB40, TAS2R15P, RP3-449O17.1, RP5-1021I20.4, ZNF805, TOGARAM1, ZFYVE26, RP11-124L9.1, CACNB2, NOTCH2NLA,
PIK3C3, ARK2N, DOP1A, NKTR, USP3, LCOR, RP11-631M21.7, SLC35A3, ZNF211, PGAP1, DICER1, ZNF566, RP1-283E3.4, SRP72P2, DCLRE1C, LINS1, ZNF33A, ZNF260, DMAC2L, AC002543.2, GOLGA3, ZNF442, WDR27, ZNF846, KRR1P1,
NAPB, ALG10, RPL23AP50, SCAF11, RRN3P1, AC006116.20, ZNF562, GAN, NUTM2B, INTS3, SUZ12P1, ADAM20, SPG11, ZNF284, VPS13C, ZNF141, ZNF548, ZNF100, TPM3P9, HMBOX1, RP11-75A9.3, RP11-504P24.3, NUFIP2, DLEU1, INO80D,
NBPF9, NAIP, GANC, CICP14, ZNF680, CEP152, ZNF816, ZNF493, LRRC37BP1, ADAT1, UBN2, SPDYE1, ANKFY1, ALOX12P2, NBPF11, LINC01347, N4BP2L2, ZNF37BP, EML6, SPDYE2, ZNF248, CSPG4P12, USP6NL, TAS2R64P, TMEM260,
KMT2C, ZNF600, VPS13B, TIGD1, DMTF1, ZNF552, ZNF252P, ARID1B, LHX4, PARGP1, AP000769.1, RAB11FIP1P1, DMXL2, GS1-124K5.2, VPS8, PCNX1, KNOP1P2, FDPSP7, ZNF8, RAD51B, RBM5, TTC6, SMCHD1, CLDN20, RBM22P4,
ZNF845, ZFYVE16, MKLN1, OGT, SFT2D2, DET1, ZNF559, AQR, AVL9, RGPD8, TAB3, ATF7IP, RP11-646I6.3, ZNF550, ZNF875, ZNF594, GK5, CTD-2554C21.2, ZNF623, ZNF280D, ZNF37A, INSYN2A, PIKFYVE, UHRF2, ZNF615,
ZNF571, KANSL1, TRIM13, CTC-527H23.1, ZNF140, ATG14, ZNF234, ZNF292, RRN3P3, PEX1, ATG2B, PTAR1, ANGEL2, C6orf163, DCTN5, AC002429.5, ZNF407, RP11-453N18.1, SHPRH, RP11-420K10.1, CTD-2566J3.2, ZNF320, SLC71A3P, ZNF577, NRBF2P5
